# cystic kidney

Organism: Homo sapiens
Source: Harmonizome dataset DISEASES Text-mining Gene-Disease Association Evidence Scores
Set type: disease
Association: gene-disease associations from automated text-mining of biomedical literature
Measurement: association by text-mining

Genes (182):
PKD1, NPHP1, INVS, NPHP3, NPHP4, PKD2, PKD1P6, NEK8, IFT88, CC2D2A, MKS1, B9D2, CEP290, NEK9, AHI1, B9D1, OFD1, TMEM67, PKHD1, GLIS2, XPNPEP3, IQCB1, HNF1B, ARL13B, KIF3A,
VANGL2, MTOR, TTC21B, CNTLN, IFT38, GLIS3, AQP2, KIAA0586, IFT20, TEKT1, GPSM1, RPGRIP1L, ATMIN, KIF12, FJX1, IFT172, ANKS6, TSC2, CYS1, ETV2, SEC24D, AVPR2, DNAAF1, VHL, GLIS1,
AJUBA, PPP1R7, PACS1, MXI1, PARD6A, PCNA, UMOD, CDC73, GDF1, CFTR, ANKRD6, CDH8, PDE4C, ETNK1, PRKD3, JADE1, ANO6, REN, PEX3, SRC, PIK3C2A, WDR19, TMEM216, AKAP1, ANK1,
DAAM2, RAB8A, ARVCF, UNC119, FAT4, PDE1A, SDCCAG8, WTIP, RUVBL1, SNAPIN, COL4A1, CHKB, ADCY2, HIF1AN, CLTRN, GLI1, STAT6, PAX2, PTGER2, AREG, PXN, FZD8, DAAM1, DENND2B, OGN,
ANO1, APPL1, CDH4, RAB23, ZHX2, EFHC1, HBEGF, WWTR1, MALL, GLI3, PKD2L1, KRT7, CA9, LEF1, DNAH8, CDH1, NAB2, MEOX2, ESPN, RPS6KB1, FEV, CAMKK2, ALX4, BTK, EGFR,
ZYX, COL4A2, CUX1, ADCY6, ADCY5, POLDIP3, CRP, BCAR1, RFX1, LIG3, CENPF, EIF2AK3, POSTN, DICER1, WNT11, FH, ETFA, FRY, FLOT1, PAX8, KRT3, MAPK3, SLC25A17, PCNT, MIR192,
CASR, PRDX3, NKX2-2, PTPN1, ITPR3, ATP8A1, NDUFB9, FN1, CYSLTR1, SHH, ARNT, FTL, FTH1, GPR176, EIF4EBP1, BBS4, DVL1, CACNA1B, CDH11, SNAI1, ALMS1, ARPP21, OR10R2, DPT, ACE,
CRK, COL4A4, DKK3, BBS1, TGFB1, PANK2, NFIA
